Compound: A-910
Species: Homo sapiens
Database: Probes & Drugs

Targets (4):
- TNK2 (tyrosine kinase non receptor 2): biochemical pActivity 6.28
- TYRO3 (TYRO3 protein tyrosine kinase): inhibitor; biochemical pActivity 6.26
- AXL (AXL receptor tyrosine kinase): inhibitor; biochemical pActivity 8.09
- MERTK (MER proto-oncogene, tyrosine kinase): inhibitor; biochemical pActivity 8.38; cellular pActivity 8.4
